UCHL1 (Homo sapiens): relations recorded in curated interaction databases

UCHL1 interacts with ACE2 (BioGRID) [PMID 36730646]; ACO2 (BioGRID) [PMID 31536960]; ACTB (HPRD) [PMID 16049941]; ACTC1 (BioGRID) [PMID 30890647]; ADRA2A (BioGRID) [PMID 19477270]; ADRA2B (BioGRID) [PMID 19477270]; ADRA2C (BioGRID) [PMID 19477270]; ADRB2 (BioGRID) [PMID 19477270]; AICDA (BioGRID) [PMID 34983926]; AIFM1 (BioGRID) [PMID 31536960]; AIM2 (IntAct/BioGRID) [PMID 25665578]; AIP (BioGRID) [PMID 31042473]; AKT1 (IntAct/BioGRID) [PMID 16027165, 25640309]; AKT2 (IntAct/BioGRID) [PMID 28636190]; ALB (BioGRID) [PMID 32120844]; ANAPC2 (BioGRID) [PMID 34079125]; ANKRD31 (BioGRID) [PMID 32120844]; ANKRD6 (BioGRID) [PMID 32120844]; ANXA6 (BioGRID) [PMID 32606430]; AP2B1 (IntAct) [PMID 32814053]; APBB1 (HPRD) [PMID 16049941]; APP (IntAct/BioGRID/HPRD) [PMID 16049941, 25466238, 32814053]; ARFGAP1 (IntAct) [PMID 32814053]; ATF1 (BioGRID) [PMID 32120844]; ATF3 (IntAct) [PMID 32814053].
UCHL1 interacts with ATG5 (IntAct) [PMID 17353931, 32814053]; ATP1A1 (BioGRID) [PMID 35681168]; ATXN2L (BioGRID) [PMID 32120844]; BAG1 (BioGRID) [PMID 34428256]; BAG5 (BioGRID) [PMID 32850835]; BAP1 (BioGRID) [PMID 35446349]; BAZ1A (BioGRID) [PMID 32120844]; BCL6 (BioGRID) [PMID 31042473]; BIRC3 (BioGRID) [PMID 30948266]; BIRC5 (IntAct) [PMID 32814053]; BRK1 (IntAct) [PMID 32814053]; CBX1 (IntAct/BioGRID/HPRD) [PMID 16169070, 32814053]; CCDC14 (IntAct/BioGRID) [PMID 19615732]; CCDC66 (BioGRID) [PMID 32120844]; CCNB1 (BioGRID) [PMID 31906456]; CD163 (BioGRID) [PMID 32120844]; CD274 (BioGRID) [PMID 32941674]; CDK1 (BioGRID) [PMID 23543736]; CDK2 (BioGRID) [PMID 21319273]; CDK4 (BioGRID) [PMID 23543736]; CDK5 (BioGRID) [PMID 23543736]; CDK6 (BioGRID) [PMID 23543736]; CDKN1B (IntAct/BioGRID/HPRD) [PMID 12082530]; CDKN2A (BioGRID) [PMID 20395212]; CFTR (IntAct) [PMID 29924966, 36012204].
UCHL1 interacts with CIP2A (BioGRID) [PMID 32120844]; CLEC4D (BioGRID) [PMID 34709727]; CLEC4E (BioGRID) [PMID 34709727]; CLIC1 (BioGRID) [PMID 31536960]; CLIC4 (BioGRID) [PMID 31536960]; COPS3 (IntAct) [PMID 32814053]; COPS5 (IntAct/BioGRID/HPRD) [PMID 12082530]; CPT1B (BioGRID) [PMID 32606430]; CRYAB (HPRD) [PMID 16049941]; CSRP3 (BioGRID) [PMID 32606430]; CTNNB1 (BioGRID) [PMID 19536331]; CTSL (BioGRID) [PMID 34709727]; CTTN (BioGRID) [PMID 32120844]; CUL3 (BioGRID) [PMID 35563538]; CUL7 (BioGRID) [PMID 24711643]; CYS1 (BioGRID) [PMID 32120844]; DBN1 (BioGRID) [PMID 32120844]; DCD (BioGRID) [PMID 32120844]; DDAH1 (BioGRID) [PMID 31536960]; DDB1 (BioGRID) [PMID 23297343]; DERL1 (BioGRID) [PMID 28137758]; DLST (IntAct/BioGRID) [PMID 29128334]; DNAH12 (BioGRID) [PMID 32120844]; DNM1 (HPRD) [PMID 16049941]; DNMT1 (BioGRID) [PMID 32120844].
UCHL1 interacts with DPP4 (BioGRID) [PMID 34709727]; DSG1 (BioGRID) [PMID 32120844]; DSP (BioGRID) [PMID 32120844]; E2F1 (BIND) [PMID 12808131]; EGFR (IntAct/BioGRID) [PMID 20029029, 31980649, 32042339, 32494592]; EIF1B (IntAct) [PMID 17353931, 32814053]; EIF6 (IntAct) [PMID 17353931]; ENKUR (IntAct) [PMID 32814053]; ENO1 (BioGRID) [PMID 31536960, 32120844]; EPHA6 (IntAct/BioGRID) [PMID 35384245]; EPHA8 (IntAct/BioGRID) [PMID 35384245]; ERN1 (BioGRID) [PMID 25225294]; EVL (IntAct) [PMID 32814053]; EZH2 (BioGRID) [PMID 35257481, 36517590]; FAHD2A (BioGRID) [PMID 31536960]; FDXR (BioGRID) [PMID 31536960]; FH (BioGRID) [PMID 31536960]; FKBP10 (BioGRID) [PMID 32120844]; FLG2 (BioGRID) [PMID 32120844]; FMR1 (IntAct) [PMID 31413325]; FUS (BioGRID) [PMID 32120844]; GATD3 (BioGRID) [PMID 31536960]; GCSH (BioGRID) [PMID 31536960]; GFAP (HPRD) [PMID 16049941]; GLOD4 (BioGRID) [PMID 31536960].
UCHL1 interacts with GRHPR (BioGRID) [PMID 31536960]; GRPEL1 (BioGRID) [PMID 31536960]; GSTP1 (BioGRID) [PMID 31536960]; HDHD3 (BioGRID) [PMID 31536960]; HDLBP (BioGRID) [PMID 36244648]; HIF1A (BioGRID) [PMID 35339825, 36400971]; HINT2 (BioGRID) [PMID 31536960]; HNRNPLL (IntAct) [PMID 32814053]; HOXA3 (BioGRID) [PMID 32120844]; HRNR (BioGRID) [PMID 32120844]; HSP90AA1 (BioGRID/HPRD) [PMID 16049941, 18550537, 18635949, 32120844]; HSP90AB1 (BioGRID) [PMID 32120844]; HSPA5 (BioGRID) [PMID 32606430]; HSPA8 (BioGRID/HPRD) [PMID 16049941, 18550537, 18635949]; IDH2 (BioGRID) [PMID 31536960]; IFI16 (IntAct/BioGRID) [PMID 25665578]; IFITM1 (BioGRID) [PMID 34709727]; IFITM3 (BioGRID) [PMID 34709727]; IGF2BP3 (BioGRID) [PMID 35031058]; IKBKE (IntAct) [PMID 17353931, 32814053]; IL16 (BioGRID) [PMID 32120844]; INSR (BioGRID) [PMID 35384245]; IQCB1 (IntAct/BioGRID) [PMID 21565611]; IQSEC1 (IntAct) [PMID 32814053]; JUND (HPRD) [PMID 12032852].
UCHL1 interacts with KCNB1 (BioGRID) [PMID 32120844]; KCNK3 (IntAct) [PMID 36012204]; KIF20A (BioGRID) [PMID 31586073]; KPLCE (BioGRID) [PMID 32120844]; KRT17 (IntAct/BioGRID) [PMID 19615732]; KRT4 (IntAct/BioGRID) [PMID 19615732]; L3MBTL3 (IntAct) [PMID 32814053]; LACTB2 (BioGRID) [PMID 31536960]; LAMA3 (BioGRID) [PMID 32120844]; LAMP2 (IntAct/BioGRID/HPRD) [PMID 18550537, 18635949, 32814053]; LDHAL6B (IntAct) [PMID 32814053]; LMTK3 (IntAct/BioGRID) [PMID 35384245]; LRRK2 (IntAct/BioGRID) [PMID 31046837]; LSM8 (IntAct) [PMID 32814053]; MAP2K2 (IntAct/BioGRID) [PMID 32707033]; MAP3K5 (HPRD) [PMID 16049941]; MAP3K7 (IntAct/BioGRID) [PMID 32707033]; MAPT (IntAct) [PMID 35063084]; MAX (BIND) [PMID 12808131]; MBP (HPRD) [PMID 16049941]; MCC (IntAct) [PMID 17353931]; MDM2 (BioGRID) [PMID 20395212]; MERTK (IntAct/BioGRID) [PMID 35384245]; METTL3 (BioGRID) [PMID 32120844]; MIF (HPRD) [PMID 12032852].
UCHL1 interacts with MITF (BioGRID) [PMID 28392346]; MRRF (BioGRID) [PMID 32120844]; MRTFA (IntAct) [PMID 32814053]; MYC (BIND/BioGRID) [PMID 12808131, 36708875]; MYCBP2 (IntAct/BioGRID) [PMID 21653829]; MYH10 (BioGRID) [PMID 32120844]; MYH11 (BioGRID) [PMID 32120844]; MYH9 (BioGRID) [PMID 32120844]; MYO1B (BioGRID) [PMID 32120844]; MYO1C (BioGRID) [PMID 32120844]; NAA40 (BioGRID) [PMID 33916271]; NCAM1 (IntAct/BioGRID) [PMID 23061666]; NDN (IntAct/BioGRID) [PMID 32529326]; NDUFAB1 (BioGRID) [PMID 31536960]; NEDD8 (IntAct/BioGRID/HPRD) [PMID 16169070, 32814053]; NEFL (HPRD) [PMID 16049941]; NFKBIA (BioGRID) [PMID 34288216]; NGB (BioGRID) [PMID 31405213]; NMRAL1 (BioGRID) [PMID 24763515]; NSF (HPRD) [PMID 16049941]; NTRK1 (BioGRID) [PMID 25921289]; NVL (IntAct) [PMID 32814053]; OTUB1 (IntAct) [PMID 26752685]; OXCT1 (BioGRID) [PMID 31536960]; PARK7 (BioGRID) [PMID 31536960].
UCHL1 interacts with PCDHGC3 (IntAct) [PMID 32814053]; PDE8B (BioGRID) [PMID 32120844]; PDP1 (BioGRID) [PMID 31536960]; PDZK1IP1 (IntAct) [PMID 32814053]; PGAM1 (HPRD) [PMID 16049941]; PGM1 (BioGRID) [PMID 31536960]; PHOSPHO1 (IntAct/BioGRID) [PMID 28330616]; PLA2G2A (BioGRID) [PMID 22118674]; PLA2G4B (BioGRID) [PMID 32120844]; PLEKHA4 (BioGRID) [PMID 31091453]; PMAIP1 (BioGRID) [PMID 23499448]; POLDIP2 (BioGRID) [PMID 31536960]; PPIA (HPRD) [PMID 16049941]; PPP2R5A (BioGRID) [PMID 32120844]; PPTC7 (IntAct/BioGRID) [PMID 28330616]; PRC1 (BioGRID) [PMID 31586073]; PRDX6 (BioGRID) [PMID 31536960]; PRKCZ (IntAct/BioGRID) [PMID 32707033]; PRKN (BioGRID) [PMID 25403879, 33028204, 35256949, 35509820]; PTPRO (BioGRID) [PMID 32120844]; PYGB (BioGRID) [PMID 32606430]; PYHIN1 (IntAct/BioGRID) [PMID 25665578]; RAN (IntAct) [PMID 32814053]; RANBP9 (IntAct/BioGRID/HPRD) [PMID 12082530]; RB1 (BioGRID) [PMID 32120844].
UCHL1 interacts with RHEBL1 (IntAct) [PMID 32814053]; RIPK4 (IntAct/BioGRID) [PMID 32707033]; RNF112 (IntAct) [PMID 32814053]; RNF4 (BioGRID) [PMID 34326324]; ROS1 (IntAct/BioGRID) [PMID 35384245]; RPL17 (BioGRID) [PMID 32120844]; RPL18A (BioGRID) [PMID 32120844]; RPS27A (IntAct/DIP/BioGRID/HPRD) [PMID 16169070, 20439756, 32120844]; RPS4X (BioGRID) [PMID 32120844]; RPS6 (IntAct/BioGRID) [PMID 29568061]; RPTOR (BioGRID) [PMID 23297343]; RXYLT1 (BioGRID) [PMID 32120844]; S100A7 (HPRD) [PMID 12032852]; SAR1B (BioGRID) [PMID 35271311]; SCN3A (BioGRID) [PMID 32120844]; SHANK3 (IntAct/BioGRID) [PMID 21653829]; SLC22A4 (BioGRID) [PMID 32120844]; SMAD2 (BioGRID) [PMID 32371398]; SMAD3 (BioGRID) [PMID 32371398]; SMAD4 (BioGRID) [PMID 32371398]; SMN1 (BioGRID) [PMID 20713032]; SMN2 (BioGRID) [PMID 20713032]; SNCA (BioGRID) [PMID 33028204]; SOD1 (IntAct/BioGRID) [PMID 29128334, 31536960]; SPATA31G1 (BioGRID) [PMID 32120844].
UCHL1 interacts with SPATA7 (BioGRID) [PMID 32120844]; SPR (BioGRID) [PMID 31536960]; SPTAN1 (HPRD) [PMID 16049941]; SQSTM1 (BioGRID) [PMID 34079125]; STAT1 (IntAct) [PMID 26966684]; STAT4 (BioGRID) [PMID 32120844]; STXBP1 (BioGRID/HPRD) [PMID 16049941, 31536960]; SUCLA2 (BioGRID) [PMID 31536960]; SUCLG1 (BioGRID) [PMID 31536960]; SYNM (BioGRID) [PMID 32120844]; SYT15 (BioGRID) [PMID 32120844]; SYT15B (BioGRID) [PMID 32120844]; SYTL4 (BioGRID) [PMID 32120844]; TAF1 (BIND) [PMID 12808131]; TEK (IntAct/BioGRID) [PMID 35384245]; TERF2 (IntAct/BioGRID) [PMID 29126443, 32814053]; TERF2IP (IntAct/BioGRID) [PMID 21044950, 29126443]; TGM4 (BioGRID) [PMID 32120844]; THEM4 (BioGRID) [PMID 31536960]; TINF2 (IntAct/BioGRID) [PMID 21044950]; TNFRSF1A (BioGRID) [PMID 24980434]; TNIK (IntAct) [PMID 17353931]; TP53 (IntAct/BioGRID) [PMID 18666234, 20395212, 29126443, 32814053]; TPM3 (BioGRID) [PMID 32120844]; TPM4 (BioGRID) [PMID 32120844].
UCHL1 interacts with TRAF3 (BioGRID) [PMID 23717208]; TRAF4 (BioGRID) [PMID 32120844]; TRAF6 (IntAct/BioGRID) [PMID 17353931, 23717208, 32814053]; TRIM21 (IntAct) [PMID 32814053]; TRIM54 (BioGRID) [PMID 22626734]; TRIM63 (BioGRID) [PMID 22626734]; TRIM67 (BioGRID) [PMID 36215168]; TUBA1A (BioGRID) [PMID 18250096]; TUBB (HPRD) [PMID 16049941]; TUBB2B (BioGRID) [PMID 32120844]; TUFM (BioGRID) [PMID 32606430]; UBA52 (IntAct/DIP/HPRD) [PMID 16169070, 20439756]; UBAC1 (IntAct) [PMID 32814053]; UBB (IntAct/DIP/HPRD) [PMID 16169070, 20439756]; UBC (IntAct/DIP/BioGRID/HPRD) [PMID 2532544, 9521656, 16169070, 19154770, 20439756, 20622874 and 17 more]; UBE2I (IntAct/BioGRID/HPRD) [PMID 12082530]; UBE2K (IntAct) [PMID 32814053]; UNG (HPRD) [PMID 16049941]; USP15 (BioGRID) [PMID 22626734]; USP17L24 (BioGRID) [PMID 32120844]; USP17L25 (BioGRID) [PMID 32120844]; USP17L26 (BioGRID) [PMID 32120844]; USP17L27 (BioGRID) [PMID 32120844]; USP17L28 (BioGRID) [PMID 32120844]; USP17L29 (BioGRID) [PMID 32120844].
UCHL1 interacts with USP17L30 (BioGRID) [PMID 32120844]; USP21 (IntAct/BioGRID) [PMID 19615732, 22626734, 32814053]; USP28 (BioGRID) [PMID 22626734]; USP8 (BioGRID) [PMID 32120844]; VHL (IntAct) [PMID 17353931]; WDR82 (BioGRID) [PMID 22939629, 32120844]; YWHAZ (BioGRID/HPRD) [PMID 16049941, 32120844]; ZC3HC1 (IntAct) [PMID 32814053]; ZFYVE16 (BioGRID) [PMID 34761192]; ZNF44 (BioGRID) [PMID 32120844]; ZNF792 (BioGRID) [PMID 32120844].
UCHL1 is in a complex with PRRX1 (CORUM) [PMID 29339092]; PRRX2 (CORUM) [PMID 29339092].